Oxalate absorption (Oxalate absor)
Therapeutic Target Database, clinical trial target



Drugs by highest clinical status
Phase 3: Reloxaliase
Discontinued in Phase 1: ALTU-237 (modulator)
